FBXO32
Homo sapiens, miEAA, miRTarBase mature

microRNAs (7):
hsa-miR-541-5p hsa-miR-4426 hsa-miR-593-5p hsa-miR-608 hsa-miR-4647 hsa-miR-4662b hsa-miR-183-5p
